Gene list: synaptonemal complex (GO:0000795)
Organism: Caenorhabditis elegans
Source: WormEnrichr library GO Cellular Component 2018
Set type: genes annotated to a Gene Ontology cellular component

Genes (14):
- htp-1 (HORMA domain-containing protein)
- rec-8 (Meiotic recombination protein rec-8)
- him-3 (HORMA domain-containing protein)
- htp-3 (HORMA domain-containing protein)
- syp-4 (Synaptonemal complex protein 4)
- him-14 (MutS protein homolog him-14)
- syp-2 (Biogenesis of lysosome-related organelles complex 1 subunit 1)
- syp-3 (Synaptonemal complex protein 3)
- htp-2 (HORMA domain-containing protein)
- syp-1 (uncharacterized protein)
- msh-5 (MutS protein homolog 5)
- zhp-3 (Zip homologous protein 3)
- him-6 (RecQ-like DNA helicase blm-1)
- mlh-1 (DNA mismatch repair protein S5 domain-containing protein)
